periventricular stratum of r3Co
Mus musculus, Enrichr library Allen Brain Atlas

Set type: genes expressed above or below the brain average in a brain structure
Resource: http://www.brain-map.org/

Up-regulated or higher (301):
Abca4, Acaa2, Ace, ACSM2A, Adam2, Adck2, Adgra2, Adgra3, Adgrf2, Adgrf3, Adgrg4, Ankrd60, Anxa9, Aqp5, Arhgef19, Arl11, Arpc1b, Asb2, Bnc1, Atad2b, Bcam, Bfsp2, Bicc1, C10ORF76, C16ORF90,
C1ORF115, C1ORF228, C1rl, C2ORF40, C2ORF50, C2ORF82, C6ORF165, C8b, C8ORF82, Ca7, Cab39l, Card9, Casq2, Cass4, Ccdc117, Ccdc63, Ccr5, Ccr6, Cd28, Cd300c, Cd74, Cd82, Cdh15, Cdh17, Cdh3,
Cep295nl, Cep70, Cfap263, Cfap65, Chd7, Chrna9, Chst14, Ckap2, Cldn1, Cldn2, Clec16a, Clec4n, Cobll1, Col4a4, Col4a6, Col6a6, Col8a1, Col8a2, Col9a3, Colec12, Cox4i2, Cpne3, CST9L, Ctnna1, Ctsc,
Ctsz, Cxcr5, CXORF65, Cyp20a1, CYP2F1, CYP4F12, Cysltr1, DAZ2, Dcst1, Dctd, Dennd10, Dipk1c, Dmc1, Dmrt3, Edar, Eef1akmt2, Efs, Elf2, Elmo3, Elovl7, Emp1, Emx2, Enpp2, Entpd2, Ephx1,
Erbin, Etfrf1, Ezr, F11r, F13a1, F5, Fam234a, Fbn1, Fbxl13, Fbxw8, Fcer1a, Fkbp7, Fmn1, Folr1, Foxj1, Fzd4, Gen1, Ggh, Gja8, Gldn, Gnat3, Gng13, Gng5, Gpr119, Gprc5c,
Grid2, Grin2c, Grxcr2, Gsx1, Gsx2, Hif3a, Higd1b, Hpgd, Icos, Id1, Ifne, Ifnk, Igfbp2, Igfbp7, Il1a, Il6, Incenp, Ing3, Itga6, Itgb2, Jmjd8, Jpt2, Kcne2, Kcnk7, KIAA2026,
Kirrel1, Klrb1, Laptm4a, Ldaf1, Lif, Lmx1b, LOC100507656, Lpp, Lpxn, Lrat, Lrp10, Lrp5, Lrrc26, Lrrc8a, Mad2l2, Mageb1, Matn3, Mepe, Mex3a, Mgmt, Mmp14, Morc4, Mpped2, Mr1, Ms4a3,
Mtus1, Muc6, Myo7a, Myom2, Naaa, Naalad2, Naf1, Nbr1, Ncr1, Ndp, Nedd1, Nemp1, Nfya, Nid2, Notch2, Npb, Nphs2, Nrm, Nrtn, Nup210, Oca2, Ooep, Id3, Or1n2, Or51b6,
Or52d1, Or6k2, Osgin1, Otx2, Pard3, Pbxip1, Pcolce, Pggt1b, Phldb2, Plag1, Pold4, Pomc, Pou2f3, Prelp, Prlr, Prpf4, Prr15, Pygm, Rasa4, Rbm47, Rbp1, Rftn2, RNASET2, Rptn, Rtel1,
S100a8, S1pr3, Saxo2, Sema3b, Serpinb9, Serpinh1, Sh2d4b, Slc16a9, Slc22a14, Slc22a4, Slc24a5, Slc25a20, Slc25a31, Nat2, Slc40a1, Slc46a1, Slc9a5, Smc1b, Smc6, Smpdl3a, Sorbs3, Sostdc1, Spatc1, Sprr3, Sspo,
Steap1, Steap4, Stk17b, Stk32b, Stk36, Strc, Stxbp3, Suv39h2, Svep1, Syce3, Synrg, Taar5, Taf4b, TAS2R40, TAS2R41, Tbc1d2b, Tcn2, Tek, Tex13a, Tifa, Tlx1, Tmem154, Tmem232, Tmem39b, Tmem95,
Trpm3, Trpv4, Ttc12, TTC30A, Tube1, Ube2d2a, Ubqlnl, Ubxn10, Unc13c, Unc13d, Unc5cl, Vcam1, Vwa5b1, Wdr86, Wdsub1, Wfdc2, Xcl1, Xcr1, Xkr8, Zcchc4, Zfp217, Zfp354c, Zfp488, ZNF175, ZNF267,
Zup1

Down-regulated or lower (300):
Aatf, Dcc, Abr, Actr8, Adcyap1r1, Aff4, Agl, Prg3, Akap11, Anapc5, Ankrd46, Hap1, Arl10, Arl16, Arnt2, Arvcf, Astn1, Atp2b4, Atp6ap1, Atp8a1, Atp8b2, Atxn10, B3GNT1, B4galnt2, Baiap3,
Bbs4, Begain, Birc6, Bloc1s2, Bmf, Brd1, Brd9, Btrc, C19ORF66, C3ORF67, Cacna1b, Cacna1e, Camta1, Cartpt, Cbln2, Cd200, Cdh10, Cdh13, Cep170, Cer1, Chd5, Chfr, Chmp2a, Chrm3, Clspn,
Cnn2, Cntn1, Copg2, Cpne6, Creg2, Crhbp, Csmd3, Cspg5, Ctns, Dbn1, Dcaf7, Dguok, Dhx9, Dnajc21, Donson, Dpysl2, Dpysl5, Dusp7, Dynlrb1, Eif3e, Ephb6, Erbb4, Erc2, Erp44, Esd,
Evl, Exosc10, Fam50a, Fat3, Fbxl2, Fbxo10, Fbxo25, Fbxw11, Fcho1, Fga, Flot2, Fscn1, Fstl5, Fubp3, Gabarap, Gabrq, Garnl3, Gjb3, Gng4, Gpat4, Gpc5, Gpm6a, Gpr17, Gps1, Grb2,
Grin3a, Grm7, Ngb, Hdgfl2, Hdgfl3, Helt, Herc1, Hnrnpab, Hpcal4, Htt, Ica1l, Ipo9, Jpt1, Katnal1, Kbtbd4, Kctd16, Keap1, Kidins220, Kifc2, L1cam, L3mbtl1, Lbx1, Lmod3, LOC728392, Lrrc7,
Ly6h, Man1b1, Map6d1, Mapt, Matk, Mboat7, Mcm3ap, Mecp2, Med12l, Mid2, Morf4l1, Mospd3, Mrpl50, Mycbp2, Myef2, Ncoa5, Nfrkb, Nipal3, Npy, Nrsn1, Nub1, Nudcd1, Nudt11, Nxph1, Nxph2,
Ogfod1, Olfm2, Oprl1, Oprm1, P4htm, Palm3, Pam, Pcdh11x, Pcdh19, Pdpk1, Phka1, Phlpp2, Pitx1, Pja1, Pja2, Plcd3, Pld3, Pnoc, Pola1, Ppp1cb, Ppp1r1a, Ppp3ca, Prkar1b, Prkar2b, Prmt1,
Prmt2, Prpf18, Prrc2b, Psd, Ptp4a1, Ptpro, Ptprs, Rab2a, Rab3gap1, Ralyl, Rasgef1a, Rasgrf2, Rasgrp2, Rbbp7, Rbbp9, Reep2, Rgs17, Rgs9, Rhov, Ric8a, Snurf, Robo1, Rpl10, Rpl27a, Rps11,
Rps23, Rps26, Rps6ka4, Rtl1, Sack1f, Scn2a, Scn3b, Sdf4, Sema3c, Sema4f, Senp7, Set, Sgsm2, Sh3glb2, Sh3yl1, Shc3, Shisa9, Shoc2, Sim2, Slc1a4, Slc24a3, Slc9a6, Slf2, Slitrk3, Smarca1,
Sncaip, Snrpa1, Sorcs1, Sox12, Spmap2, Spock3, Sppl3, Spred3, Sprn, Add1, Srek1, Srsf3, Ssbp4, St6galnac5, St8sia3, Stard3nl, Stard4, Stx16, Stx1a, Sub1, Sumo1, Susd2, Svop, Synpr, Tafa5,
Tceal6, Tet2, Tfap2c, Thap4, Timm23, Tll2, Tmeff2, Tmem179, Tmem183a, Tmem50a, Tmem79, Tppp, Trappc9, Trerf1, Tro, Trp53bp1, Trub2, Tspan7, Ttc7, Ttyh3, Txndc12, Txndc17, Ube2k, Ube2q2, Unc13a,
Usp14, Usp27x, Usp9x, Vapa, Vezf1, Vgf, Vip, Vstm2b, Wrnip1, Xpnpep1, Ylpm1, Zcchc12, Zcchc18, Zdbf2, Zdhhc17, Zfp1, Zfp512b, Zfp628, Zfr2, Zfyve16, Zmym2, Zmym5, ZNF286A, ZNF483, ZNF804B
